# oxidoreductase activity, acting on CH-OH group of donors

Organism: Danio rerio
Source: Gene Ontology annotations
Aspect: molecular function
Evidence codes: IEA electronic annotation

Catalysis of an oxidation-reduction (redox) reaction in which a CH-OH group act as a hydrogen or electron donor and reduces a hydrogen or electron acceptor.

Genes annotated directly: enables, IEA (7):
chdh g6pd h6pd hsd17b12a hsd17b12b hsd17b3 l2hgdh

Further genes annotated to more specific terms (71):
adh5l, adh8b, akr1a1a, akr1a1b, bdh2, cbr1l, cbr4, ctbp1l, ctbp2a, ctbp2l, cyp17a1, d2hgdh, dcxr, dhrs11a, dhrs11b.1, dhrs11b.2, dhrs4, dhrs7cb, ehhadh, fasn, gfus.3, gpd1l, gpd2, grhprb, hao2,
hmgcra, hmgcrb, hpgd, hsd11b1la, hsd11b2, hsd17b1, hsd3b1, idh3g, impdh1a, impdh1b, impdh2, kcnab2b, kdsr, ldha, ldhba, ldhbb, ldhd, mcur1, mdh1aa, mdh1ab, mdh1b, me2, nsdhl, pgd, phgdh,
prxl2b, rdh10b, rdh12, rdh12l, rdh14b, rdh20, rdh8b, sdr16c5a, sdr42e1, sdr42e2, selenol, si:dkey-73n8.3, si:dkey-94e7.2, sord, spra, uevld, zgc:110366, zgc:136493, zgc:56585, zgc:56622, zmp:0000001048

Identifier: GO:0016614
Parent terms: is a oxidoreductase activity
Child terms with annotated genes: lactate dehydrogenase activity (4); choline dehydrogenase activity (1); malate dehydrogenase activity (4); oxidoreductase activity, acting on the CH-OH group of donors, NAD or NADP as acceptor (73); oxidoreductase activity, acting on the CH-OH group of donors, cytochrome as acceptor (1); oxidoreductase activity, acting on the CH-OH group of donors, oxygen as acceptor (1); oxidoreductase activity, acting on the CH-OH group of donors, quinone or similar compound as acceptor (1); (2R)-oxo-acid reductase activity (1); (S)-2-hydroxyglutarate dehydrogenase activity (1); (R)-2-hydroxyglutarate dehydrogenase activity (1)
